# mechanosensitive monoatomic cation channel activity

Organism: Macaca mulatta
Source: Gene Ontology annotations
Aspect: molecular function
Evidence codes: IBA biological aspect of ancestor; IEA electronic annotation

Enables the transmembrane transfer of a monoatomic cation by a channel that opens in response to a mechanical stress.

Genes annotated directly (4):
- TMEM150C (transmembrane protein 150C): enables, IEA
- PIEZO2 (piezo type mechanosensitive ion channel component 2): enables, IBA
- PIEZO1 (piezo type mechanosensitive ion channel component 1): enables, IBA; IEA
- TMEM63B (transmembrane protein 63B): enables, IEA

Further genes annotated to more specific terms (4):
- KCNK4 (potassium two pore domain channel subfamily K member 4)
- TRPV4 (transient receptor potential cation channel subfamily V member 4)
- KCNK10 (potassium two pore domain channel subfamily K member 10)
- KCNK2 (potassium two pore domain channel subfamily K member 2)

Identifier: GO:0140135
Synonyms: mechanically-gated cation channel activity
Parent terms: is a monoatomic cation channel activity; is a mechanosensitive monoatomic ion channel activity
Child terms with annotated genes: stretch-activated, monoatomic cation-selective, calcium channel activity (1); mechanosensitive potassium channel activity (3)
